Organism: Caenorhabditis elegans
Source: WormEnrichr library Phenotypes WormBase 2018
Set type: genes associated with a phenotype

Genes (22):
ptr-15, dapk-1, bus-4, bus-18, bah-2, 21ur-15611, sma-6, bus-17, bus-12, pst-1, glf-1, bus-2, bus-5, bus-8A, bah-1, bus-8, bus-16, bus-1, srf-3, bus-10, 21ur-8828, srf-10

Set: cuticle fragile WBPhenotype:0001212
